Organism: Mus musculus
Source: Enrichr library MGI Mammalian Phenotype Level 4 2024
Set type: genes associated with a phenotype
Resource: http://www.informatics.jax.org/

Genes (11):
- Adipoq (adiponectin, C1Q and collagen domain containing)
- CCL13
- Hint2 (histidine triad nucleotide binding protein 2)
- Ikbke (inhibitor of kappaB kinase epsilon)
- Ncor2 (nuclear receptor co-repressor 2)
- Prxl2a (peroxiredoxin like 2A)
- Rln3 (relaxin 3)
- Sertad2 (SERTA domain containing 2)
- Sik3 (SIK family kinase 3)
- Tlr4 (toll-like receptor 4)
- Tnks (tankyrase, TRF1-interacting ankyrin-related ADP-ribose polymerase)

Gene set: Increased Adiponectin Level MP:0004892
